# Congenital Small Ears

Organism: Homo sapiens
Source: Harmonizome dataset DisGeNET Gene-Disease Associations
Set type: disease
Association: gene-disease associations curated from genetic association studies
Measurement: genetic association by data aggregation from genome-wide association and other genetic association studies

Genes (132):
- CRPPA (CDP-L-ribitol pyrophosphorylase A)
- PBX1 (PBX homeobox 1)
- SIX2 (SIX homeobox 2)
- EYA1 (EYA transcriptional coactivator and phosphatase 1)
- POC1A (POC1 centriolar protein A)
- FOXI3 (forkhead box I3)
- BMP2 (bone morphogenetic protein 2)
- LETM1 (leucine zipper and EF-hand containing transmembrane protein 1)
- B3GAT3 (beta-1,3-glucuronyltransferase 3)
- DHODH (dihydroorotate dehydrogenase (quinone))
- SMAD4 (SMAD family member 4)
- TWSG1 (twisted gastrulation BMP signaling modulator 1)
- EFTUD2 (elongation factor Tu GTP binding domain containing 2)
- ADNP (activity dependent neuroprotector homeobox)
- AUTS2 (activator of transcription and developmental regulator AUTS2)
- CACNA1D (calcium voltage-gated channel subunit alpha1 D)
- NKX3-2 (NK3 homeobox 2)
- COG1 (component of oligomeric golgi complex 1)
- PEX6 (peroxisomal biogenesis factor 6)
- POLR1D (RNA polymerase I and III subunit D)
- HS6ST2 (heparan sulfate 6-O-sulfotransferase 2)
- POLR1C (RNA polymerase I and III subunit C)
- MAPRE2 (microtubule associated protein RP/EB family member 2)
- ASXL2 (ASXL transcriptional regulator 2)
- WNT3 (Wnt family member 3)
- GNAI3 (G protein subunit alpha i3)
- FGFR2 (fibroblast growth factor receptor 2)
- SALL1 (spalt like transcription factor 1)
- KDM6A (lysine demethylase 6A)
- CPAP (centrosome assembly and centriole elongation protein)
- CDC45 (cell division cycle 45)
- KIF15 (kinesin family member 15)
- LEMD3 (LEM domain containing 3)
- GBA1 (glucosylceramidase beta 1)
- GLI3 (GLI family zinc finger 3)
- WIF1 (Wnt inhibitory factor 1)
- ASXL1 (ASXL transcriptional regulator 1)
- FBXO11 (F-box protein 11)
- PLCB4 (phospholipase C beta 4)
- TWIST2 (twist family bHLH transcription factor 2)
- FKTN (fukutin)
- LMBRD1 (LMBR1 domain containing 1)
- ABHD5 (abhydrolase domain containing 5, lysophosphatidic acid acyltransferase)
- KMT2D (lysine methyltransferase 2D)
- HMX1 (H6 family homeobox 1)
- HDAC8 (histone deacetylase 8)
- PCNT (pericentrin)
- GRIP1 (glutamate receptor interacting protein 1)
- TWIST1 (twist family bHLH transcription factor 1)
- PAK1 (p21 (RAC1) activated kinase 1)
- GMNN (geminin DNA replication inhibitor)
- SKIC3 (SKI3 subunit of superkiller complex)
- ORC6 (origin recognition complex subunit 6)
- HOXA2 (homeobox A2)
- LAS1L (LAS1 like ribosome biogenesis factor)
- DACT1 (dishevelled binding antagonist of beta catenin 1)
- PIGN (phosphatidylinositol glycan anchor biosynthesis class N)
- HOXA13 (homeobox A13)
- MCM5 (minichromosome maintenance complex component 5)
- TSR2 (TSR2 ribosome maturation factor)
- ORC1 (origin recognition complex subunit 1)
- KCTD1 (potassium channel tetramerization domain containing 1)
- RBM10 (RNA binding motif protein 10)
- SKI (SKI proto-oncogene)
- HSPA9 (heat shock protein family A (Hsp70) member 9)
- MED12 (mediator complex subunit 12)
- OTX2 (orthodenticle homeobox 2)
- RSPRY1 (ring finger and SPRY domain containing 1)
- CDT1 (chromatin licensing and DNA replication factor 1)
- POMT1 (protein O-mannosyltransferase 1)
- MSX2 (msh homeobox 2)
- FKRP (fukutin related protein)
- MBD5 (methyl-CpG binding domain protein 5)
- HNRNPK (heterogeneous nuclear ribonucleoprotein K)
- TP63 (tumor protein p63)
- ZMPSTE24 (zinc metallopeptidase STE24)
- RSPO2 (R-spondin 2)
- ATR (ATR checkpoint kinase)
- SF3B4 (splicing factor 3b subunit 4)
- FGF3 (fibroblast growth factor 3)
- GSC (goosecoid homeobox)
- EVC2 (EvC ciliary complex subunit 2)
- FGF10 (fibroblast growth factor 10)
- LARGE1 (LARGE xylosyl- and glucuronyltransferase 1)
- SEMA3E (semaphorin 3E)
- EVC (EvC ciliary complex subunit 1)
- PRKRA (protein activator of interferon induced protein kinase EIF2AK2)
- AGA (aspartylglucosaminidase)
- SIX5 (SIX homeobox 5)
- TCOF1 (treacle ribosome biogenesis factor 1)
- BPTF (bromodomain PHD finger transcription factor)
- PRDM16 (PR/SET domain 16)
- AMER1 (APC membrane recruitment protein 1)
- NIN (ninein)
- GDF6 (growth differentiation factor 6)
- PAM16 (presequence translocase associated motor 16)
- DCHS1 (dachsous cadherin-related 1)
- NSD2 (nuclear receptor binding SET domain protein 2)
- ATRX (ATRX chromatin remodeler)
- STAG2 (STAG2 cohesin complex component)
- POLE (DNA polymerase epsilon, catalytic subunit)
- GABRD (gamma-aminobutyric acid type A receptor subunit delta)
- FGFR3 (fibroblast growth factor receptor 3)
- TFAP2A (transcription factor AP-2 alpha)
- NELFA (negative elongation factor complex member A)
- RPS28 (ribosomal protein S28)
- PCGF2 (polycomb group ring finger 2)
- RPS19 (ribosomal protein S19)
- CDC6 (cell division cycle 6)
- CHST3 (carbohydrate sulfotransferase 3)
- KMT2A (lysine methyltransferase 2A)
- RERE (arginine-glutamic acid dipeptide repeats)
- DYRK1A (dual specificity tyrosine phosphorylation regulated kinase 1A)
- POLR1A (RNA polymerase I subunit A)
- FREM2 (FRAS1 related extracellular matrix 2)
- KCNAB2 (potassium voltage-gated channel subfamily A regulatory beta subunit 2)
- POMT2 (protein O-mannosyltransferase 2)
- HOXA1 (homeobox A1)
- GATA1 (GATA binding protein 1)
- PLEC (plectin)
- FAT4 (FAT atypical cadherin 4)
- SIX1 (SIX homeobox 1)
- FRAS1 (Fraser extracellular matrix complex subunit 1)
- CNOT1 (CCR4-NOT transcription complex subunit 1)
- EIF4A3 (eukaryotic translation initiation factor 4A3)
- BMP5 (bone morphogenetic protein 5)
- INTU (inturned planar cell polarity protein)
- PIK3CA (phosphatidylinositol-4,5-bisphosphate 3-kinase catalytic subunit alpha)
- EDNRA (endothelin receptor type A)
- ORC4 (origin recognition complex subunit 4)
- CHD7 (chromodomain helicase DNA binding protein 7)
- PSMD12 (proteasome 26S subunit, non-ATPase 12)

Link: https://www.disgenet.org/browser/0/1/0/C0152423
